Organism: Mus musculus
Source: Gene Ontology annotations
Aspect: molecular function
Evidence codes: ISO sequence orthology

Genes annotated directly (1):
- Snord87 (small nucleolar RNA, C/D box 87): enables, ISO PMID:12119114

GO term: rRNA 2'-O-ribose methylation guide activity
Specifies the site of 2'-O-ribose methylation in an rRNA molecule by base pairing with a short sequence around the target residue.
Identifier: GO:0030562
Parent terms: is a rRNA modification guide activity; is a RNA 2'-O-ribose methylation guide activity
